Organism: Homo sapiens
Source: Rat Genome Database disease ontology annotations
Evidence codes: EXP inferred from experiment

Genes annotated directly (1):
- TRH (thyrotropin releasing hormone): EXP from CTD PMID:8690305

Disease: Post-Head Injury Coma
Prolonged unconsciousness from which the individual cannot be aroused, associated with traumatic injuries to the BRAIN. This may be defined as unconsciousness persisting for 6 hours or longer. Coma results from injury to both cerebral hemispheres or the RETICULAR FORMATION of the BRAIN STEM. Contributing mechanisms include DIFFUSE AXONAL INJURY and BRAIN EDEMA. (From J Neurotrauma 1997 Oct;14(10):699-713)
Identifier: DOID:9003416
Synonyms: Coma, Post-Traumatic, Prolonged; Post-Concussive Coma; Post-Concussive Comas; Post-Head Injury Comas; Post-Trauma Coma; Post-Trauma Comas
Parent terms: is a Coma; is a Craniocerebral Trauma
